# HP_DIAGNOSTIC_BEHAVIORAL_PHENOTYPE

Organism: Homo sapiens
Source: MSigDB 2026.2.Hs, Human Phenotype Ontology

Diagnostic behavioral phenotype. The Human Phenotype Ontology provides terms to describe specific phenotypic abnormalities rather than disease diagnoses. Nevertheless, it is common for descriptions such as 'Autism' to be used to describe individuals affected with Mendelian forms of neurodevelopmental disease and many other conditions. If possible, we recommend annotation using specific terms in other branchs of the Atypical behavior subontology, but if this is not possible, then terms from this branch may be used. []

Members (746):
FRMPD4, IFT27, HNF1B, NTNG1, KDM6A, LGI1, GRIA2, SIK1, NSD2, UNC13A, CNOT3, RPL10, MMP23B, PPP2R5C, BCL11B, OPHN1, GATM, GABRG2, ALG14, RSPRY1, ACBD6, ADH5, YY1, PHF21A, CHD1,
KCNH5, SPECC1L, GJA5, SYNJ1, TRA2B, MT-TQ, DEPDC5, NPAP1, WAC, SOX11, PGAP3, CTNNA2, RBM12, APC2, ADGRL1, NSUN2, SLC32A1, FLVCR1, SRCAP, HDAC8, FERRY3, ASXL3, ZSWIM6, TFE3, CDK19,
UBA5, SKI, SLC13A1, GRM7, JMJD1C, AFF2, PGAP2, SPEN, GTPBP2, VPS35, GTPBP1, PPM1D, NEUROG1, PIGG, CASK, WSB2, GTF2I, MEF2C, ATP6V0A1, RERE, CCNK, RRM2B, LSS, SIM1, TMEM237,
SCN3A, RALA, PRODH, ALDH18A1, NLGN3, KMT2A, SLC6A1, PDGFRB, CASZ1, UPF3B, GNB2, KLHL20, RIMS2, TBC1D23, ZNF462, GRIA1, TRIM32, MKS1, IARS1, AP3B2, ALG13, LRRC7, MAP2K1, FBLN5, SNORD116-1,
PSMC3, RNU2-2, SETBP1, PSAP, DPYD, TPM2, SCN1A, SLC25A22, FRA10AC1, RPGRIP1, SLC25A4, RNU4-2, FBXO28, PIGY, AARS1, SLC6A8, CC2D2A, NRXN1, UBA2, TRAK1, TBCK, LUZP1, REV3L, MED12L, ZSCAN10,
SLC13A5, NBEA, CBS, NDP, TMEM216, COMT, H4C5, STX1A, PTCRA, ACADSB, USP45, AMOTL1, OTUD5, CHD7, ADSL, ELFN1, SMARCA4, CLN8, UFSP2, PIGW, MT-TS2, IMPDH1, POU4F1, GABRA1, FTCD,
AP2M1, CABP4, BCL11A, METTL27, DCX, GABRA2, SMARCE1, AFG2A, CARS2, MLC1, SETD2, GALNT2, ALDH5A1, PIGS, TNRC6B, HEXB, GABRA5, JKAMP, PRPH2, RFC2, PLA2G6, CHD8, BAP1, UBE3C, NR4A2,
ANK3, DDC, NDN, SNCA, CTNNB1, DPYSL5, ATP2B1, POLG, JAG2, KMT2B, GUCY2D, UBTF, JARID2, IFNG, SMARCC2, EFL1, NIPA2, GPRC5B, NAA15, OTX2, POLG2, SYN2, NIT1, MSL2, PNKP,
ZBTB20, SLC1A1, BBIP1, DYRK1A, POU3F3, PIGA, VPS16, CCT3, NLGN4X, OTUD6B, TANC2, PTBP1, FKBP6, MCTP2, POLR2A, CACNA1E, TBL2, ARID1A, CDH2, SMC3, HIRA, CLCN4, MT-ND4, BBS12, DTNA,
ELN, IQCB1, GON4L, SATB2, GABRD, PPFIA3, EIF4G1, DSG4, RFX7, AGO2, FA2H, ATRX, KCNAB2, KCNA1, SETD1A, CHD3, CLCN3, FLI1, MED12, POLA1, VPS13B, DNAJC21, RSRC1, DOT1L, RORA,
MT-ND1, COPZ1, PGBD5, MT-TS1, GABRB2, ASCC3, PRKCZ, SZT2, PACS1, NHS, ACSL4, FBXW11, CACNA1B, DHTKD1, PROKR2, PLCB4, CDH11, RLIM, CACNA1A, TULP1, CDH15, CAMTA1, TOGARAM1, HDAC4, SLC2A1,
PIGO, SLC6A11, MEG3, DNAJC30, DAOA, PHACTR1, RREB1, FTSJ1, TM2D3, TOE1, RNU5B-1, IKZF2, SPATA7, GRIA3, CUL3, TBCB, SATB1, GCSH, BUD23, FOSL2, RTL1, GALT, MAGEL2, BBS2, TET3,
AP1S2, SH2B1, PRR12, AHDC1, HEPACAM, MSTO1, ARID2, DLK1, IFT74, SVBP, PRDM16, NLGN1, NPRL3, SCN2A, KCNK3, SLITRK2, SDCCAG8, CEP19, NTNG2, KRT86, ARVCF, MAN1B1, MKRN3, KAT8, MAP1B,
SBDS, DEAF1, RDH12, LIMK1, IL1RAPL1, SMPD1, ARCN1, SMAD4, PCYT1A, TSC2, PIGQ, GIGYF2, BRD4, EP300, MECP2, RPGRIP1L, STAG1, TRPM3, TTC8, GNAI1, CHRNA7, MBOAT7, MT-TW, KRT81, IFT140,
TMEM270, ZMYM3, MAX, MED13L, VAMP2, HTR2A, SUPT16H, UPB1, MAOA, SOX6, RPE65, DPYS, NUS1, PWAR1, HNRNPH2, SNRPN, TBX2, ADNP, DHCR7, SLC38A3, ACTL6B, MKKS, CHD2, MDGA2, CAPRIN1,
ATP6V1A, SOX4, OCA2, GABBR1, SMARCD1, TRIO, SBF2, GAMT, BICRA, DLL1, NSUN6, AFF3, SCAPER, UBE4A, JAM2, H4C11, NAA10, MED13, RRP12, NIPBL, TRAF7, PACS2, THOC2, LRRK2, DLG4,
NPHP1, DHDDS, SOX3, WFS1, RHOBTB2, FOXP1, RNF135, CASP2, TSC1, SIN3A, TLK2, PLXND1, RAC1, MTHFR, SYNGAP1, MTOR, KCNB1, NMNAT1, RPL17, GRIN1, TMEM138, FGFR1, CIC, SLC1A2, CDC42BPB,
MED16, GLYCTK, BBS4, SRRM2, CYFIP2, PIGP, EIF4H, ABCB7, FAM177A1, NFIX, KDM2B, SLC35A3, DICER1, KDM6B, TAF4, KDM3B, PCDH19, IFT172, GUK1, STEEP1, CPA6, PCGF2, SPTBN1, NPRL2, SCN8A,
POGZ, RPS23, TUBB4B, SYN1, CFAP418, FOXG1, TBL1XR1, H3-3A, SMARCB1, TBC1D24, CNTNAP2, FOXP2, DOCK7, GTF2IRD2, PRORP, ZDHHC9, KDM5A, ZNF292, MT-TH, ARL6, SCAF4, NIPA1, NAA20, DST, BBS5,
MAPK10, HIVEP2, KMT2C, PLXNA1, TRRAP, SCN9A, GRIK2, BCOR, RAB39B, APOL2, FBXO11, TMEM222, PPP3CA, HECW2, BAIAP2, BCORL1, HCN1, SPTAN1, NCF1, PUF60, UFD1, SLC12A2, KRAS, GNAO1, PWRN1,
ARNT2, KCNJ13, PRRT2, LZTFL1, KCNC2, AIPL1, MFSD2A, PTEN, SETD5, SCN1B, TMEM231, SOX2, MOCS3, KCNA2, AUTS2, SLC35C1, IQSEC2, CHI3L1, KMT2D, CACNA2D1, SMARCA2, NEUROD2, GRIN2A, CHD5, DRD3,
TCF12, MBD5, ZNF423, ADGRV1, XPO1, MADD, VPS37D, ITPR3, NSD1, BBS9, SMC1A, UGGT1, CLIP2, UBE3A, DPAGT1, DDX3X, CACNA1C, GJA8, CELF2, GNB1, EIF5A, MT-TE, SOX17, PIGV, CRX,
ALMS1, WARS1, POMT1, USP9X, SON, GTF3C3, CUX2, KAT6A, MT-TF, AMACR, GTF2IRD1, ATP2A2, TBX1, KCNN2, GDF6, MT-CO2, HESX1, ALAD, FGF12, CYP27A1, RNU6ATAC, SEC24C, RAD21, BBS10, SLF2,
CAMK2B, PIGL, STS, ZMIZ1, CHKA, TCF4, NF1, ANKRD17, CRB1, CEP290, AQP4, UBAP2L, AP1G1, DPP9, WDR26, GLRA2, NCAPD2, MID1, FMR1, HPD, PAK2, ARSA, ATP1A2, ZFX, INTS1,
SRP54, NOVA2, TM4SF20, TCEAL1, REL, ALDH4A1, TTC5, KDM4B, TIAM1, RAI1, TCF20, ZNF711, BRAF, TAOK1, DMPK, SLC9A6, MT-TL1, NECAP1, WDR83OS, FLCN, RPS6KA3, DMXL2, DALRD3, STAG2, CDK8,
RPS6KC1, LHX1, BBS1, EIF4A2, TAF1, WDPCP, MAP2K2, PDE4D, SNX14, GATAD2B, STXBP1, LCA5, USP7, DOLK, NONO, WBP4, MT-ND6, HERC2, TRIP12, TNPO2, SNORD115-1, PARS2, TMLHE, ARX, KICS2,
CDK13, ASH1L, CLTC, ZBTB7A, CAPN15, PPP2R5D, HSPG2, ERI1, CAT, PDPN, PDZD8, ATP1A3, NTRK2, NKX2-1, EHMT1, RD3, DNM1, MT-CO1, TRIM8, NAGA, DNAJC13, TBR1, MT-CO3, SYT1, MEIS2,
RAB3A, GNAQ, ATP6V1B2, CREBBP, TWNK, SEMA3E, MT-ND5, MAU2, HECTD4, ATP9A, ANKRD11, CEP85L, UBR5, ZNFX1, GABBR2, DPF2, SRY, FLG, ZIC1, YWHAZ, STX1B, SCLT1, KPTN, PSMD12, PRKAR1B,
PTCHD1, GABRB3, BCKDK, UBE4B, PPP2CA, MYT1L, FGF13, BAZ1B, MARK2, NR2F1, RTN4R, GRIN2D, EEF1A2, CDKL5, EXT2, COG5, BBS7, TUBG1, CNKSR2, ATP1A1, YWHAG, SIN3B, AGO1, ZMYM2, TMTC3,
NEXMIF, KRT83, GP1BB, ATG7, TMEM63B, CTCF, ZFPM2, FRYL, KDM5C, DHX30, QRICH1, KMT5B, NFIB, MTSS2, SETD1B, LRAT, FZR1, DNMT3A, SHANK3, GBA1, ARID1B

Exact source: HP:0025783
